Organism: Macaca mulatta
Source: Gene Ontology annotations
Aspect: cellular component
Evidence codes: IEA electronic annotation

Genes annotated directly (2):
- GMPR: part of, IEA
- GMPR2: part of, IEA

GO term: GMP reductase complex
An oxidoreductase complex which is capable of GMP reductase activity. It catalyses the irreversible reaction: GMP + 2 H+ + NADPH => IMP + NADP+ + NH4.
Identifier: GO:1902560
Parent terms: is a oxidoreductase complex
